COLO741 SKIN
Homo sapiens, Enrichr library Cancer Cell Line Encyclopedia

Set type: genes highly expressed in a cancer cell line relative to other lines
Resource: https://portals.broadinstitute.org/ccle/home

Genes (124):
ABCA8, ABCB5, ABCG5, ACP5, ALG9, ASB4, ASIC2, BEST1, BIN3, CA14, CABLES1, CAPN3, CDK2, CEACAM1, CFAP61, CHL1, CHL1-AS2, CHST9, CLCN7, CNTN3, CREM, CTSK, DAAM2, DCT, DNAH6,
EDNRB, EMCN, ENTHD1, EWSAT1, FAM124A, FAM167B, FMN1, GMPR, GPAT4, GPR137B, GPR85, GYG2, H1-9P, HTR3B, IDI2-AS1, IGSF11, IGSF8, ITGA7, ITPKB, LINC00473, LINC00488, LINC00518, LINC00520, LINC00589, LOC100127888,
LOC100302650, LOC100505498, LOC100505592, LOC100505912, LOC100505967, LOC100506115, LOC100506288, LOC100506459, LOC285000, LOC285401, LOC645591, LRGUK, MAGEC1, MCF2, MCTP2, MFSD12, MGAT5B, MITF, MLANA, MLIP, MOXD1, NOX4, NR4A3, OCA2, OLIG2,
OR2C3, PAEP, PAX3, PCLO, PDE3A, PDK4, PLAC4, PLP1, PMEL, PNLIPRP3, PPARGC1A, PRUNE2, RAB9BP1, RENBP, RHOJ, ROPN1, S100B, SLAMF9, SLC24A1, SLC45A2, SLC67A1-AS, SLITRK4, SMIM29, SNCA, SOX10,
SOX6, ST3GAL4, ST3GAL6, ST6GALNAC3, TBC1D16, TBC1D7, TDRD3, TEX41, TNFRSF14, TPTE2P6, TRBV24-1, TRIM63, TRPM1, TRPM7, TSPAN10, TYR, TYRP1, UBAP1L, UNC45A, WDR91, XYLB, ZNF106, ZNF197, ZNF208
